# X-linked intellectual disability-psychosis-macroorchidism syndrome

Organism: Mus musculus
Source: Alliance of Genome Resources disease annotations
Evidence codes: IEA electronic annotation

A syndromic X-linked intellectual disability characterized by moderate intellectual deficit, manic-depressive psychosis, pyramidal signs and macroorchidism that has material basis in mutation in the MECP2 gene on chromosome Xq28.

Associated genes (1):
- Mecp2 (methyl CpG binding protein 2): implicated via orthology, IEA based on MECP2 (Hsa)

Identifier: DOID:0060827
Synonyms: INTELLECTUAL DEVELOPMENTAL DISORDER, X-LINKED, SYNDROMIC 16; Lindsay-Burn syndrome; mental retardation with psychosis, pyramidal signs, and macroorchidism; MRX16; MRX79; MRXS13
Parent terms: is a syndromic X-linked intellectual disability; is a syndrome; is a psychotic disorder; is a Muscle Spasticity
